# combined oxidative phosphorylation deficiency 5

Organism: Homo sapiens
Source: Rat Genome Database disease ontology annotations
Evidence codes: EXP inferred from experiment; IAGP association of genotype and phenotype

A combined oxidative phosphorylation deficiency characterized by severe hypotonia, lactic academia and congenital hyperammonemia that has material basis in homozygous or compound heterozygous mutation in the MRPS22 gene on chromosome 3q23.

Genes annotated directly (1):
- MRPS22 (mitochondrial ribosomal protein S22): EXP from CTD; IAGP from ClinVar; IAGP from OMIM; 5 more

Identifier: DOID:0111473
Synonyms: COXPD5; hypotonia with lactic acidemia and hyperammonemia
Parent terms: is a autosomal recessive disease; is a combined oxidative phosphorylation deficiency
